cellular response to amine stimulus
Drosophila melanogaster, Gene Ontology annotations

Any process that results in a change in state or activity of a cell (in terms of movement, secretion, enzyme production, gene expression, etc.) as a result of an amine stimulus. An amine is a compound formally derived from ammonia by replacing one, two or three hydrogen atoms by hydrocarbyl groups.

Identifier: GO:0071418
Parent terms: is a response to amine; is a cellular response to nitrogen compound
Aspect: biological process
Evidence codes: IDA direct assay

Genes annotated directly (3):
- Ir92a (Ionotropic receptor 92a): involved in, IDA PMID:23509267
- TyrR (Tyramine receptor): involved in, IDA PMID:23356740
- TyrRII (Tyramine receptor II): involved in, IDA PMID:23356740
